Set: GOBP_REGULATION_OF_RECEPTOR_SIGNALING_PATHWAY_VIA_JAK_STAT
Species: Homo sapiens
Database: MSigDB 2026.2.Hs, GO biological process
Description: regulation of receptor signaling pathway via JAK-STAT
Exact source: GO:0046425

Members (84):
CSF2RA IFNG IFNAR2 EP300 PRL GADD45A IFNL1 ADIPOR1 PIAS2 IL23A PARP14 MST1 IL10RB IL26 CSH1 DOT1L LEPROT CAV1 USP1 PIAS3 CPAP IL7R IL5 IL12RB2 JAK2
PTK2B MIR146A HES5 IL6 PTPN2 BCL3 MST1L CAMK2A PTPRC EPHB2 ERCC6 WDR48 PIGU NOTCH1 JAK3 GBP7 EGF HES1 NF2 IL2RG IL10RA MIR9-1 PIAS4 F2R IFNAR1
MIR221 LEP SOCS3 CALM1 KIT IL23R PTK6 OCIAD1 RAC1 IL12A SH2B3 IL10 PIBF1 HMGA2 SOCS2 CYP1B1 CISH CSHL1 PIAS1 GH1 IL12B IL7 CRLF3 GH2 ERBB4
CSH2 HGS PRLR SOCS1 OCIAD2 GHR IL12RB1 F2 VHL
